Costello syndrome
Homo sapiens, Enrichr library Jensen DISEASES

Set type: genes associated with a disease
Resource: http://diseases.jensenlab.org/

Genes (15):
- A2ML1 (alpha-2-macroglobulin like 1)
- ELN (elastin)
- ERAS (ES cell expressed Ras)
- HRAS (HRas proto-oncogene, GTPase)
- MAP2K2 (mitogen-activated protein kinase kinase 2)
- MAP2K7 (mitogen-activated protein kinase kinase 7)
- NDFIP2 (Nedd4 family interacting protein 2)
- NF1 (neurofibromin 1)
- PTPN11 (protein tyrosine phosphatase non-receptor type 11)
- RASA1 (RAS p21 protein activator 1)
- RASA2 (RAS p21 protein activator 2)
- RBM26 (RNA binding motif protein 26)
- SHOC2 (SHOC2 leucine rich repeat scaffold protein)
- SOS1 (SOS Ras/Rac guanine nucleotide exchange factor 1)
- SPRED1 (sprouty related EVH1 domain containing 1)
